InterPro Predicted Protein Domain Annotations
Organism: Homo sapiens
Source: Harmonizome
Protein domains predicted for gene products based on sequence similarity to known domain signatures

CHAC1, CHAC2, GGACT, GGCT (Butirosin biosynthesis, BtrG-like)
RPS4X, RPS4Y1, RPS4Y2 (Ribosomal protein S4e, N-terminal, conserved site)
PRRC1 (Non-canonical purine NTP phosphatase/PRRC1)
AOX1, XDH (Aldehyde oxidase/xanthine dehydrogenase, a/b hammerhead)
EARS2, EPRS1, QARS (Glutamyl/glutaminyl-tRNA synthetase, class Ib, catalytic domain)
PAH, TPH1, TPH2 (ACT domain)
ITGB1BP1 (Integrin binding protein, ICAP-1)
PSMB4 (Proteasome endopeptidase complex, beta subunit)
GABRQ (Gamma-aminobutyric-acid A receptor theta subunit)
ACLY (ATP-citrate synthase)
PLBD1, PLBD2 (Phospholipase B-like)
HEXA, HEXB, HEXD (Glycoside hydrolase family 20, catalytic core)
TMEM234 (Uncharacterised protein family UPF0546)
HMGCR (Hydroxymethylglutaryl-CoA reductase, class I/II)
MRPS9, RPS16 (Ribosomal protein S9, conserved site)
NUCKS1 (Nuclear ubiquitous casein and cyclin-dependent kinase substrate 1)
SLC44A1, SLC44A2, SLC44A3, SLC44A4, SLC44A5 (Choline transporter-like)
WASF1, WASF2, WASF3 (SCAR/WAVE family)
TMEM37 (Voltage-dependent calcium channel gamma-like subunit)
BCL2L11 (Apoptosis, Bim N-terminal)
ABHD14B (Alpha/beta hydrolase domain-containing protein 14B)
HILPDA (Hypoxia-inducible lipid droplet-associated protein)
ADRA1B (Alpha 1B adrenoceptor)
TNFSF8 (Tumour necrosis factor family protein, CD30 ligand type)
RRM2, RRM2B (Ribonucleotide reductase-related)
FOLR1, FOLR2, FOLR3, IZUMO1R, RTBDN (Folate receptor)
NDUFS6 (NADH dehydrogenase [ubiquinone] (complex I), iron-sulphur protein 6, mitochondria)
CCDC191 (Coiled-coil domain-containing protein KIAA1407)
FECH (Ferrochelatase, active site)
CASTOR3P, CASTOR2, CASTOR1 (GATS-like ACT domain)
